# Cholangiocarcinoma

Organism: Homo sapiens
Source: Enrichr library DisGeNET
Set type: genes associated with a disease
Resource: https://www.disgenet.org

Genes (454):
HDAC4, PRKCI, MMP3, XRCC1, MSH2, CETN1, DCC, RPLP1, OGG1, TP53, RARG, SYCE1L, PBK, SGCG, MSLN, CD40LG, UGT1A10, TNFSF10, TMSB10, CALM1, CDKN2B, SPHK1, ESR1, NEK8, SFRP4,
MYC, TPM1, IDH1, YY1AP1, MARCKSL1, PROX1, NUP62, TIMP3, ASPH, MIR7-3HG, EPS8, MAGEA3, EPOR, NME1-NME2, AIMP2, MAGEA1, TTR, LOXL2, EDNRB, RAD51AP1, MIR26B, TFF1, HSF1, ABCC3, AKR1A1,
CISH, AFAP1-AS1, MMP9, ARHGAP24, CYP1A1, TERT, POU5F1, CRK, NAT1, EGFR, GADD45A, BIRC5, MIR221, MAPK7, PLG, IGF2R, MDM2, FHIT, DCTN4, NOS3, KHDRBS1, KPNA2, HDAC3, CXCL8, FLT4,
SLC22A1, PSMD10, MIR151A, WNT2, TMED7, SULT1A1, PPL, GNAS, PTEN, YAP1, LGALS1, F2RL1, GNMT, MIR17HG, KRT20, MARK2, PRKACA, CDKN3, FANCC, SLC52A1, IFNG, KLRC4-KLRK1, GLB1, EGI, EZH2,
NOTCH1, FSHR, MT-CO2, GRN, ZNRD2, RAB7B, ERBB2, SCGB1A1, TNC, CDO1, PECAM1, TLK1, PRKN, SNAI2, BRAF, HES1, LRPPRC, GSTP1, TFRC, SDF4, MIA, HOXB7, AQP1, TNF, MAP2K1,
HSP90B1, IFNA13, SPP1, IL10, CXCR2, PRSS2, AHSA1, KLHL1, MAPK1, SOX2-OT, AFP, ABCG8, RRM2B, BMI1, APOE, CEACAM6, GTF2H1, MUC4, MFAP5, MAPK3, NOS2, SLC22A3, IL2, SKP2, PRKACB,
CD14, TGFB2, CBR1, ITGB1, AGR3, EPO, IFNA1, MME, WLS, MMP2, GNB3, CDX2, STAT3, SSTR2, NEIL1, SCTR, CDH1, GLUL, GSTO1, IFNL3, MARCKS, TFAP2A, ABCB1, PPFIBP2, ANXA5,
FASLG, NR1H4, IL6ST, ALX4, DCTN6, SLC5A5, PIK3CB, PPARG, PAWR, MUC2, ANGPT2, CDK4, CLDN18, MIR106A, APOB, MIR144, XIAP, FAS, PRKAR1A, MUC6, LAPTM4B, MUC1, MAP3K8, PDX1, PPARD,
MCM3AP, CYP24A1, DLEC1, RNASE3, BID, CFTR, APC, FBXW7, VEGFC, CRYZ, EGF, MAOA, MIR200B, TGFBR2, BSG, SAFB, DYNLL1, MIR19A, RAF1, IDH2, HOXA9, UGT1A, CTNND1, MGMT, FOXO1,
PLA2G7, FUT3, MAGED4B, CD24, CD274, MIR204, NGF, EPCAM, CDKN1B, PODXL, DLC1, ANXA4, EDN1, MCL1, SCT, PPIA, SOCS3, HPGD, MITF, CEACAM5, TPH1, AICDA, NEURL1, LMNA, AKR1B10,
ROBO2, GATA6, CXCL12, CCND1, BAP1, FGFR2, ARID1A, SQSTM1, MIR21, FGFR1, KRT18, TRIP10, LDLR, NEU1, ABCB11, GPC3, HK2, ZEB1, LASP1, PTGER1, LIAT1, EBAG9, CD34, MIR199A1, RPSA,
ONECUT1, MIR494, NTRK1, MAPK13, SSAV1, HSPA5, DNMT1, ABCG2, MET, PTGES, PAGR1, ALB, HPSE, IL6R, STAT1, AP2A1, CKS2, AKT1, S1PR2, PTPN3, FCGR3A, ABCC2, MMP1, KRT19, SPRR2A,
PTK2, PTGS2, TAC1, GALNS, IL33, NR2E3, NME2, TGFB1, MIR152, IL1B, MIR126, ITGA9, ESR2, SRRT, VDR, WWOX, SCGB2A1, GFER, BCL2, MUTYH, MIR200C, PDCD4, EIF4E, LGALS3, CIB1,
PIK3CD, KIT, MUL1, MIR200A, BAX, ERBIN, RHOC, CCN4, HSPD1, SPATA20, IGF2BP3, PSMD9, PROM1, HMGB1, KMT2D, FOXM1, POLDIP2, IL13, MMP7, CD44, MAPK14, FSCN1, RAB7A, STK11, FLT1,
GAST, RNF43, NEK2, LEF1, CXCR4, HGF, COMMD3-BMI1, MIR29A, CEACAM3, TGFB3, GOLM1, HDAC6, PTK6, MIR370, SFRP1, HOXD9, MAP2K2, DMBT1, MEN1, NR1I2, TP73, HMBS, NRAS, SLC7A5, CD40,
FCGR3B, MTHFR, MUC5AC, MIR122, IFI27, FUT2, RASSF1, LIF, PTK2B, SERPINA7, SLC4A2, CDKN2A, TIMP1, VEGFA, ABCC1, ANXA1, RNF19A, PBRM1, CALM2, CYP27B1, SOX17, LAT, PDGFRB, MIR199A2, MTA1,
SHC2, HMOX1, FOXP3, SST, GNE, BECN1, MAGED4, NLRP3, ACAD8, KRAS, TMED7-TICAM2, PEG3, CCAT1, SFN, KDR, DCAF12, NAT2, CCNB1, PIK3CA, MIR150, PLK3, KMT2C, CRP, DAPK1, PIK3CG,
CREB5, GRAP2, CASP3, EPHB2, SMAD4, MPO, TICAM2, LCN2, MIR192, HRH3, NFKB1, PHB1, CALM3, RANBP2, TNFRSF1A, FAT1, SLC23A2, ROS1, IL6, ERCC1, DNMT3B, TBC1D9, STMN1, ALOX5, NQO1,
CBLL2, KLRK1, CXCL5, MIR34A
